Organism: Candida parapsilosis CDC317
Source: Gene Ontology annotations
Aspect: molecular function
Evidence codes: IEA electronic annotation

Genes annotated directly (1):
- CPAR2_201100 (uncharacterized protein): enables, IEA

Further genes annotated to more specific terms (8):
- CPAR2_103020 (uncharacterized protein)
- KIP3 (tubulin-dependent ATPase)
- CPAR2_106730 (uncharacterized protein)
- CPAR2_206070 (uncharacterized protein)
- KIP2 (Kip2p)
- CPAR2_209050 (microtubule-binding protein)
- KIP1 (Kip1p)
- CPAR2_803220 (uncharacterized protein)

GO term: tubulin binding
Binding to monomeric or multimeric forms of tubulin, including microtubules.
Identifier: GO:0015631
Parent terms: is a cytoskeletal protein binding
Child terms with annotated genes: microtubule binding (8); beta-tubulin binding (1)
